Disease: Hemorrhoids
Species: Homo sapiens
Database: DisGeNET, all sources
UMLS: C0019112
Class: Disease or Syndrome

Score 0.3 or more (1):
- PON1 (paraoxonase 1)

Score below 0.1, mostly text-mined (23):
ADH1C ALDH2 AVP BCL2 CAV1 CYP1A1 DIO3 EDN1 ENO1 HAL MARK1 MYH9 NOS1 NOS2 NOS3 PPP4C RARA TP53 DLK1 RAB40B ACAD8 AP5M1 SLC2A9
